# Adipor2

Organism: Mus musculus
Source: miEAA, miRTarBase mature

microRNAs (6):
mmu-let-7b-5p, mmu-miR-124-3p, mmu-miR-26a-5p, mmu-miR-34b-5p, mmu-miR-362-5p, mmu-miR-375-3p
